Gene set: GOMF_ATPASE_ACTIVATOR_ACTIVITY
Species: Mus musculus
Database: MSigDB 2026.2.Mm, GO molecular function
Description: ATPase activator activity
Exact source: GO:0001671

Members (26):
Ahsa1, Ahsa2, Atp1b1, Atp1b2, Atp1b3, Atp4b, Dnaja1, Dnaja2, Dnaja4, Dnajb1, Dnajb2, Dnajb4, Dnajb6, Dnajc10, Dnajc15, Dnajc19, Dnajc24, Grpel1, Gtf2h4, Hscb, Nkrf, Rab3a, Rab4a, Rab6a, Tor1aip1,
Tor1aip2
